Organism: Mus musculus
Source: MSigDB 2026.2.Mm, Mammalian Phenotype Ontology

Members (8):
- Dnm2 (dynamin 2)
- Ednra (endothelin receptor type A)
- Foxj1 (forkhead box J1)
- Hectd1 (HECT domain E3 ubiquitin protein ligase 1)
- Edn1 (endothelin 1)
- Invs (inversin)
- Pcdha9 (protocadherin alpha 9)
- Hoxa3 (homeobox A3)

Gene set: MP_AORTA_HYPOPLASIA
decrease in the number of normal cells in normal arrangement in the aorta, typically resulting in decreased size
Exact source: MP:0010541
